Therapeutic Target Database, successful target

Drugs by highest clinical status
Approved: Pasireotide (inhibitor)
Phase 3: ODT-8 (inhibitor)
Terminated: FR-121196 (modulator)
Investigative: BN-81,644 (agonist); NVP ACQ090 (antagonist); L-796,778 (agonist); BN-81,674 (agonist); Des-AA1,2,5-[D-Trp8,IAmp9]SRIF CH-275 (inhibitor); Des-AA1,4,5,13-[Tyr2,D-Trp8]-SRIF (inhibitor); Des-AA1,2,4,5,10,12,13-[D-Trp8]SRIF (inhibitor); Des-AA1,5-[Tyr2,D-Trp8,IAmp9]Cbm-SRIF (inhibitor); Des-AA1,2,5-[D-Trp8,IAmp9,m-I-Tyr11]Cbm-SRIF (inhibitor); H-D-Phe-c[Cys-Ala-D-Trp-Lys-Thr-Cys]-Thr-NH2 (inhibitor); Des-AA1,2,5,12,13-[D-Trp8,IAmp9]SRIF (inhibitor); H-DPhe-c[Cys-Phe-DTrp-Lys-Thr-Cys]-Thr-NH2 (inhibitor); Des-AA1,2,5-[D-Trp8,(NalphaMe)IAmp9]SRIF (inhibitor); Des-AA1,2,5-[D-Trp8,Tyr11]SRIF (inhibitor); Des-AA1,2,5,12,13-[D-Trp8]SRIF (inhibitor); SRIF-28 (inhibitor); 99mTc-MIP-1407 (modulator); Des-AA1,2,4,12,13-[D-Trp8]SRIF (inhibitor); Cytotoxin Peptide Conjugate (inhibitor); Des-AA1,2,4,13-[D-Trp8]SRIF (inhibitor); Des-AA5-[D-Trp8]SRIF (inhibitor); Des-AA1,2,4,5-[D-Trp8]SRIF (inhibitor); CGP 23996 (agonist); SRIF-14 (agonist); Des-AA1,2,4,5,13-[D-Trp8]-SRIF (inhibitor); SOMATOSTATIN (inhibitor)

Function: Receptor for somatostatin-14 and -28. This receptor is coupled via pertussis toxin sensitive G proteins to inhibition of adenylyl cyclase.
Class: GPCR rhodopsin
Synonyms: SSTR3; SSR-28; SS3R
Gene: SSTR3
Target: Somatostatin receptor type 3 (SSTR3)
